# positive regulation of NF-kappaB transcription factor activity

Organism: Homo sapiens
Source: Harmonizome dataset GO Biological Process Annotations 2025
Set type: biological process
Association: gene-biological process associations from curated gene annotations
Measurement: association by literature curation

Any process that activates or increases the frequency, rate or extent of activity of the transcription factor NF-kappaB. (Gene Ontology, GO_0051092)

Genes (106):
TRIM38, ALK, IL18, ERC1, TRIM25, AIM2, RNF31, CAMK2A, DHX33, NLRC4, RIPK1, PPIA, RORA, FER, RPS3, CLU, TRIM14, TNFRSF11A, IL1B, PRKCQ, TRAF6, TRIM52, ZBTB7A, TIRAP, DDRGK1,
SPHK1, S100A12, TNFSF18, NPM1, UBE2N, WNT5A, CARD11, RIPK3, TRIM5, CAPN3, RHEBL1, CARD9, NOD1, TERF2IP, TLR2, CFLAR, LTF, CARD16, DHX9, RPS6KA5, TRIM32, AREG, IRAK1, AGXT, RIPK4,
BTK, CARD14, TRIM62, S100A8, TRAF5, TNF, EIF2AK2, RBCK1, IKBKB, BCL10, AGER, MID2, TRIM8, CHUK, MTDH, RPS6KA4, CLOCK, RNF25, PRKCZ, TLR4, TRIM13, NLRP3, CD40LG, PRKCI, PRKD1,
TRIM37, RELA, HSPA1A, PYCARD, RAB7B, TRIM22, ARHGEF2, MTPN, CIB1, NOD2, NTRK1, UBE2V1, IL18RAP, RTKN2, CRNN, MALT1, PRDX3, S100A9, PSMA6, MAP3K13, TANK, TRIM15, HSPA1B, PRKCH, TNFSF11,
LGALS9, PRKD2, MYD88, IKBKG, IL18R1, TRAF1

Link: http://amigo.geneontology.org/amigo/term/GO:0051092
